bicuculline
Homo sapiens, DSigDB

Evidence: text mining of abstracts

Genes named with it (15):
- GRM5 (glutamate metabotropic receptor 5): PMID 21162731, 21613584, 23414578, 21880942, 23274309, 23274309
- KISS1 (KiSS-1 metastasis suppressor): PMID 22585828, 20456608, 22999921, 23348107, 23348107
- CFB (complement factor B): PMID 24042503, 23627348, 23773826, 24769710, 23912446
- SLC25A20 (solute carrier family 25 member 20): PMID 22119395, 20942591, 24384439, 24244727, 21238565, 21173075
- RHO (rhodopsin): PMID 20213429, 21865458, 20628323, 22614954, 23022539, 21173075
- ACIN1 (apoptotic chromatin condensation inducer 1): PMID 24905174, 24076136, 20043979, 21886556, 21414101, 23693124
- BDNF-AS (BDNF antisense RNA): PMID 20506472, 21900885, 20145658, 21145362, 24712995, 20047714
- CA3 (carbonic anhydrase 3): PMID 23615549, 22492030, 21044903, 21178208, 24051267, 21763755
- SLC6A3 (solute carrier family 6 member 3): PMID 20331998, 22814668, 23283329, 22046161, 23190138, 20164346
- POMC (proopiomelanocortin): PMID 21443894, 21382355, 23812764, 23349753, 20487238, 22378876
- NONO (non-POU domain containing octamer binding): PMID 19931293, 22579972, 23019212, 21061850, 20051497, 21917814
- SST (somatostatin): PMID 23333673, 21871935, 24321530, 22075225, 21913335
- HTR4 (5-hydroxytryptamine receptor 4): PMID 24009829, 23481219, 20071609, 23570730, 24709311, 20047714
- CNR1 (cannabinoid receptor 1): PMID 23521775, 23414578, 23963066, 23899460, 19725112, 22830043
- GAD2 (glutamate decarboxylase 2): PMID 21419784, 21152393, 20663524, 20333733, 23384619, 23969196
